# HP_ABNORMAL_SIZE_OF_THE_DENTAL_ROOT

Organism: Homo sapiens
Source: MSigDB 2026.2.Hs, Human Phenotype Ontology

Abnormal size of the dental root

Members (20):
- BCOR (BCL6 corepressor)
- FGFR1 (fibroblast growth factor receptor 1)
- SUMO1 (small ubiquitin like modifier 1)
- GREM2 (gremlin 2, DAN family BMP antagonist)
- PAX9 (paired box 9)
- LRP6 (LDL receptor related protein 6)
- MSX1 (msh homeobox 1)
- IRF6 (interferon regulatory factor 6)
- TONSL (tonsoku like, DNA repair protein)
- C1R (complement C1r)
- SSUH2 (ssu-2 homolog)
- WNT10A (Wnt family member 10A)
- C1S (complement C1s)
- WNT10B (Wnt family member 10B)
- IFIH1 (interferon induced with helicase C domain 1)
- SMOC2 (SPARC related modular calcium binding 2)
- EDA (ectodysplasin A)
- KCTD1 (potassium channel tetramerization domain containing 1)
- EDARADD (EDAR associated via death domain)
- TGFA (transforming growth factor alpha)

Exact source: HP:0040220
